Organism: Homo sapiens
Source: miEAA, miRTarBase mature

microRNAs (2):
hsa-miR-124-3p, hsa-miR-98-5p

microRNA set: PTTG1IP
